Organism: Homo sapiens
Source: ChEA3 tissue library, skin
Content: genes co-expressed with the factor in samples of this tissue

Co-expressed genes (300):
ADCY9, RABGGTB, TMC5, RBMX, FCGR2A, CCNL1, HES7, UBAP2, HEPACAM, NOP56, RAB12, SLC4A1, HINT3, TMEM107, SIAE, GNL3, CCAR1, C19orf48P, RPL23A, CSKMT, EIF4A2, CTC1, SETP5, COX7C, AC008686.1,
SNHG32, GCM1, BLTP3A, RP11-701H24.9, CDC5L, TAF1D, RP5-928E24.4, GBP1P1, ZNF688, MYO3B, SCAND3, NOP58, IBA57, DNASE1, SPPL2B, GON4L, SYT12, DPP6, SLC25A48, AC004386.4, FEM1A, GPR35, BTBD7P1, CDKL1, AC091493.1,
CELF5, RP4-569D19.5, MAGED4, LRRC4C, LMO3, HTATSF1P1, SCUBE1, ADRB1, RPL21, RPS2P45, DPP9, DDX39B, RP11-38O23.4, USF1, CD3G, ZNF66, C12orf57, KLLN, GDPGP1, SHOX, SUZ12P1, CELF4, SULT1A1, TRO, TRIM72,
PCNX2, CSF2RA, EMX2, CRB1, ZNF414, WBP1, CFAP251, RANBP1, LRRC37A, PCSK6, VDAC1P8, CACNA1A, CFAP157, HMGN1P14, CAMK2B, FOXB1, IL1RAPL1, PPIL6, CTB-102L5.4, NDUFS7, RPS3AP46, NIFKP4, H2BC26, EFR3B, MMACHC,
AFMID, ARHGAP44, BTN3A2, FAM110D, RP11-820K3.2, RP11-451G4.2, LYPD4, DAW1, SYCP3, STAG2, SLC60A2P1, RP11-628J14.1, TMEM25, ATP8A2, DNAJB5P1, H2AC2P, GNPTAB, ALG14, MIR9-1HG, ZNF333, MTHFD2P1, RHD, RP11-354K4.1, RTL1, ATP5MC3,
NCALD, TBR1, TRIM41, LLNLF-187D8.1, SERAC1, RGS16, SNHG33, SLC26A4, PPM1N, SIX3, PCDHB1, GRIA4, SFI1, C16orf54, CDC42SE1, CACNA1D, ABC7-42418200C9.1, C9orf78, DOK2, CNKSR2, OPRK1, FBXL17, DLK1, DLX6, PGBD4,
RP11-154D6.2, ZSWIM1, CTD-2062F14.2, RP11-350G24.2, ANKS4B, FSD2, EIF4A1, BCDIN3D, EIF4HP1, NDUFV3, ANKRD13D, RSRC1, GS1-466O4.2, PIGX, DBP, AMER3, KXD1, MIA2, GPLD1, PDGFA, FASTKD4, RP11-118M12.1, SPG7, AGPAT5P1, ANP32CP,
HNF1B, RAB9AP1, RAB9AP3, BPNT1, RP11-812E19.5, MTND3P24, RP11-93O17.2, PCDHGB6, U2AF1L4, ZNF320, PGAM1P13, ELAVL3, RP11-321E2.7, SAMD13, CNR2, GPR85, PPARA, NEK8, GADD45B, RPL32, RP11-541G7.4, LL22NC03-84E4.8, PDE11A, RP6-166C19.12, RP6-166C19.13,
RP6-166C19.15, RP6-166C19.19, RP6-166C19.21, RPL17, IGLV3-31, IGHVIII-67-3, RP11-413N13.1, RP4-655C5.7, ELOCP10, ELOCP34, ELOCP12, ELOCP6, RP11-598G2.1, RP11-726G23.8, CTD-3216D2.4, IGHVIII-26-1, REXO1L9P, GNG5P1, RP11-586K12.5, RP11-468N14.8, UBDP1, CTD-2057D4.2, IGHVII-67-1, RP11-529J17.5, RP11-5K16.3,
USP9YP16, RP11-1437A8.2, GU182352.6, RP11-76H14.5, AC010518.3, TRIM60P10Y, RAB9AP5, AL049872.1, NMTRS-TGA3-1, RP11-395E19.5, LL22NC03-102D1.16, AC005042.1, AC006499.9, AC008622.1, AC009121.1, AC011380.1, AC012363.1, AC016734.1, AC018902.1, AC022210.1, AC026449.1, AC055866.1, AC063956.1, AC063956.2, AC069499.1,
AC073130.2, AC104581.1, AC105009.1, AL138751.1, AL158839.1, AL162426.1, AL356135.1, AP001888.1, CH17-184J24.2, CH17-184J24.3, CH17-184J24.4, CH17-220P3.1, CH17-220P3.2, CH17-220P3.3, CR759815.1, CR847794.1, CT476828.15, CT476828.7, CT476828.8, GU182339.6, GU182343.5, GU182351.11, GU182354.3, GU182354.5, GU182358.3,
IGHD1-1, IGHD1-14, IGHD1-20, IGHD1-26, IGHD1-7, IGHD1OR15-1A, IGHD1OR15-1B, IGHD2-21, IGHD4-11, IGHD4-17, IGHD4-23, IGHD4-4, IGHD4OR15-4A, IGHD4OR15-4B, IGHD5-12, IGHD5-18, IGHD5-24, IGHD5-5, IGHD5OR15-5A, IGHD5OR15-5B, IGHD6-13, IGHD6-19, IGHD6-25, IGHD6-6, IGHD7-27

Transcription factor: ZNF75A (zinc finger protein 75A)
